protein-arginine N-methyltransferase activity (GO:0016274)
Drosophila melanogaster, FlyEnrichr library GO Molecular Function 2018

Set type: genes annotated to a Gene Ontology molecular function

Genes (11):
- Art1 (Arginine methyltransferase 1)
- Art2 (Arginine methyltransferase 2)
- Art3 (Arginine methyltransferase 3)
- Art4 (Arginine methyltransferase 4)
- Art6 (Arginine methyltransferase 6)
- Art7 (Arginine methyltransferase 7)
- Art8 (Arginine methyltransferase 8)
- Art9 (Arginine methyltransferase 9)
- CG17726 (uncharacterized protein)
- CG32152 (uncharacterized protein)
- csul (capsuleen)
